Organism: Danio rerio
Source: FishEnrichr library GO Molecular Function 2018
Set type: genes annotated to a Gene Ontology molecular function

Genes (11):
atp1b1a, atp1b1b, atp1b2a, atp1b2b, atp1b3a, atp1b3b, atp1b4, dnajc15, dnajc19, dnajc24, ncaph

Set: ATPase activator activity (GO:0001671)
